# ZNF768 (zinc finger protein 768)

Organism: Homo sapiens
Source: ChEA3 tissue library, urinary
Content: genes co-expressed with the factor in samples of this tissue

Co-expressed genes (300):
RNF40, MLST8, NKX2-5, DEAF1, PRR14, CDT1, NPAS1, CDX2, CDC25A, DIRAS1, RPS2, HIRIP3, RAC3, DLX4, TAB1, MCM2, NT5C3B, ZNF689, PDXP, AGBL5, MEN1, BRSK2, TRAP1, NME4, PITX3,
MRPL37, GBX1, UBL7, LBX1, DHFR, KHSRP, SSRP1, MKS1, MIF, MAZ, CERS1, VAX2, GATA4, PHGDH, RFC2, HAPLN2, DNAAF3, MPP2, SYT3, ZNF777, FARSA, BARHL2, RBM10, SNRPA, KLHDC3,
PPP5C, TMEM161A, SMARCB1, UBE2S, NKX3-2, SETD1A, PRMT5, DVL2, RPL8, MRPL12, CRYGD, MCM7, PRPF19, HTR6, CSNK1E, DHX30, ATF4, RNF187, NEUROG2, HDHD5, NAA10, CBX2, UBE2M, HOXD13, NRGN,
EEF2, CDC45, SGTA, SENP3, DPYSL5, ZNF503, TMUB1, TIMM17B, SMOC1, UBE2O, PAGR1, ARRB2, MYBL2, SLAIN1, CKB, SNRPB, EN2, RNASEH2A, ELK1, RPA2, EMD, CHAF1A, KATNB1, ENTREP3, THAP7,
HIRA, GNAZ, HAND1, HOXB9, NFKBIL1, YDJC, EMILIN3, GRK6, POLD2, PELP1, GTF3C5, DLX2, SPINK2, TCOF1, URAD, POLD1, CD2BP2, CFAP119, REEP2, POLA2, COPS3, SNCB, MAP2K2, MRPS34, TMEM198,
U2AF2, TIMM44, C19orf81, ELP5, HEY1, SNAP47, EIF3G, PARP1, FZD9, PRCC, USP39, FKBPL, MDH2, POMGNT2, CDC34, MDC1, GIPC3, PRRT4, RPL29, FEN1, MAPK3, CCT7, CILP2, KIF22, RP11-251G23.2,
AAAS, TEDC2, RACK1, NABP2, JPH3, CTB-50L17.10, LHX2, NOC4L, DNAAF5, MTHFD1, SP9, NKX2-8, TIGD3, ERI3, ARHGDIG, RPS17, RPL36A, RPL36, PEF1, LSM4, RPL27, RAD54L, RPS2P55, RFC5, PKMYT1,
FNDC10, PUSL1, ALKBH5, PPP4C, MCM3, CDK16, ESS2, FBL, POU4F1, CCDC22, ZNF48, B4GAT1, WNT10B, GLO1, TUBG1, XRCC6, ERAL1, MRPL38, TUBGCP2, INTS14, TELO2, MED24, C1QBP, ADAM11, MCRS1,
PYCR1, MCM6, BAG6, AKIRIN2, MRPL10, NT5DC2, POLDIP3, SF3B2, RPS15, CALM3, EPOP, BAP1, ART5, DDX49, EEF1G, CLPP, CMC4, SF3A2, LAS1L, H2AX, EIF3D, IRF2BP1, XRCC3, FMC1-LUC7L2, NT5C1A,
POP7, CARM1, ALKAL1, RPL18, EXO1, CDC7, HROB, RPS3, MCM5, POLRMT, THOP1, TMEM121, PES1, GEMIN4, UNG, PRR22, DCTPP1, IMPDH2, SF3A1, LHX8, RUVBL2, KCNC1, RIMS4, NCAPD3, RPS10,
RADIL, ADISSP, STIP1, PREB, DRG1, ASF1B, RPL35, PTF1A, TMEM106C, BCRP7, ATAD3A, HPRT1, RPUSD1, LAGE3, NCDN, HNRNPL, HDAC3, CCDC124, OTUD5, WDR5, POLR3H, FOXRED2, CCHCR1, TAF5, TRIM28,
FBLL1, ADAT3, FOXG1, PKN3, BIRC5, RPS4X, H1-10, EIF4EBP1, HDDC3, INO80E, SPINDOC, EIF3I, ZMYND19, YARS1, CALY, TUFM, AAMP, CA5BP1, FOXC1, PTDSS2, ABT1, RRM1, HNRNPAB, RP11-452G18.2, CDK4
